# ACCCGUA

Organism: Homo sapiens
Source: miEAA, miRBase Seed family mature

microRNAs (3):
- hsa-miR-100-5p
- hsa-miR-99a-5p
- hsa-miR-99b-5p
